Organism: Drosophila melanogaster
Source: FlyBase gene groups

Members (3):
- CG7024 (uncharacterized protein)
- Pdhb (Pyruvate dehydrogenase E1 beta subunit)
- Pdha (Pyruvate dehydrogenase E1 alpha subunit)

Gene group: Pyruvate dehydrogenases (acetyl-transferring) (PYDH)
Identifier: FBgg0001714
Parent terms: subgroup of Aldehyde or oxo oxidoreductases, disulfide as acceptor (OXRAOD)
